Set: Ceroid lipofuscinosis neuronal 10
Species: Homo sapiens
Database: Enrichr library Rare Diseases AutoRIF Gene Lists
Set type: genes associated with a disease
Resource: https://amp.pharm.mssm.edu/geneshot/

Genes (94):
- AGA (aspartylglucosaminidase)
- APP (amyloid beta precursor protein)
- ARC (activity regulated cytoskeleton associated protein)
- ATP13A2 (ATPase cation transporting 13A2)
- BAD (BCL2 associated agonist of cell death)
- BEST1 (bestrophin 1)
- CA1 (carbonic anhydrase 1)
- CA2 (carbonic anhydrase 2)
- CA3 (carbonic anhydrase 3)
- CA4 (carbonic anhydrase 4)
- CAMK2A (calcium/calmodulin dependent protein kinase II alpha)
- CASP1 (caspase 1)
- CASP3 (caspase 3)
- CASP6 (caspase 6)
- CASP8 (caspase 8)
- CASP9 (caspase 9)
- CD4 (CD4 molecule)
- CD68 (CD68 molecule)
- CEL (carboxyl ester lipase)
- CLC (Charcot-Leyden crystal galectin)
- CLN3 (CLN3 lysosomal/endosomal transmembrane protein, battenin)
- CLN5 (CLN5 lysosomal BMP synthase)
- CLN6 (CLN6 transmembrane ER protein)
- CLN8 (CLN8 transmembrane ER and ERGIC protein)
- CNTF (ciliary neurotrophic factor)
- COL11A2 (collagen type XI alpha 2 chain)
- CRMP1 (collapsin response mediator protein 1)
- CTNS (cystinosin, lysosomal cystine transporter)
- CTSD (cathepsin D)
- CTSL (cathepsin L)
- DNAJC5 (DnaJ heat shock protein family (Hsp40) member C5)
- DNER (delta/notch like EGF repeat containing)
- DNMT1 (DNA methyltransferase 1)
- EPM2A (EPM2A glucan phosphatase, laforin)
- ERG (ETS transcription factor ERG)
- F2 (coagulation factor II, thrombin)
- FA2H (fatty acid 2-hydroxylase)
- FGG (fibrinogen gamma chain)
- FOS (Fos proto-oncogene, AP-1 transcription factor subunit)
- GABBR1 (gamma-aminobutyric acid type B receptor subunit 1)
- GALE (UDP-galactose-4-epimerase)
- GAP43 (growth associated protein 43)
- GEM (GTP binding protein overexpressed in skeletal muscle)
- GFAP (glial fibrillary acidic protein)
- GLI2 (GLI family zinc finger 2)
- GRIN1 (glutamate ionotropic receptor NMDA type subunit 1)
- GRN (granulin precursor)
- HFE (homeostatic iron regulator)
- HP (haptoglobin)
- IFT81 (intraflagellar transport 81)
- IGF2R (insulin like growth factor 2 receptor)
- IL1RN (interleukin 1 receptor antagonist)
- KY (kyphoscoliosis peptidase)
- LAMP1 (lysosome associated membrane protein 1)
- LAMP2 (lysosome associated membrane protein 2)
- M6PR (mannose-6-phosphate receptor, cation dependent)
- MAL (mal, T cell differentiation protein (MAL blood group))
- MAP2 (microtubule associated protein 2)
- MARS1 (methionyl-tRNA synthetase 1)
- MECP2 (methyl-CpG binding protein 2)
- MFSD8 (major facilitator superfamily domain containing 8)
- MITF (melanocyte inducing transcription factor)
- MTOR (mechanistic target of rapamycin kinase)
- MYC (MYC proto-oncogene, bHLH transcription factor)
- NEFM (neurofilament medium chain)
- NR2E3 (nuclear receptor subfamily 2 group E member 3)
- NUCLEOLIN (nucleolin multifunctional protein)
- PARP1 (poly(ADP-ribose) polymerase 1)
- PDE6B (phosphodiesterase 6B)
- PPT1 (palmitoyl-protein thioesterase 1)
- PPT2 (palmitoyl-protein thioesterase 2)
- PRDM8 (PR/SET domain 8)
- PRKN (parkin RBR E3 ubiquitin protein ligase)
- PRPH (peripherin)
- PTPN6 (protein tyrosine phosphatase non-receptor type 6)
- RAB14 (RAB14, member RAS oncogene family)
- RD3 (RD3 regulator of GUCY2D)
- RPE (ribulose-5-phosphate-3-epimerase)
- RPE65 (retinoid isomerohydrolase RPE65)
- SLC22A12 (solute carrier family 22 member 12)
- SLC2A9 (solute carrier family 2 member 9)
- SNAP25 (synaptosome associated protein 25)
- SNCA (synuclein alpha)
- SNX27 (sorting nexin 27)
- SOCS3 (suppressor of cytokine signaling 3)
- SPG11 (SPG11 vesicle trafficking associated, spatacsin)
- SPG7 (SPG7 matrix AAA peptidase subunit, paraplegin)
- STXBP1 (syntaxin binding protein 1)
- SV2A (synaptic vesicle glycoprotein 2A)
- THADA (THADA armadillo repeat containing)
- TPP1 (tripeptidyl peptidase 1)
- TUB (TUB bipartite transcription factor)
- VIT (vitrin)
- ZFYVE26 (zinc finger FYVE-type containing 26)
